PD233801
Homo sapiens, Probes & Drugs

Targets (6):
- RORC (RAR related orphan receptor C): biochemical pActivity 4.75
- MEN1 (menin 1): biochemical pActivity 4.6
- KMT2A (lysine methyltransferase 2A): biochemical pActivity 4.6
- LMNA (lamin A/C): biochemical pActivity 4.6
- ALDH1A1 (aldehyde dehydrogenase 1 family member A1): biochemical pActivity 6.05
- GAA (alpha glucosidase): biochemical pActivity 4.3
